TG(24:1(15Z)/20:4(5Z,8Z,11Z,14Z)/18:3(9Z,12Z,15Z))
Homo sapiens, Harmonizome dataset HMDB Metabolites of Enzymes

Link: http://www.hmdb.ca/metabolites/HMDB52230
Set type: metabolite
Association: protein-metabolite associations by manual literature curation
Measurement: association by literature curation

Genes (34):
APOA1 APOA4 APOA5 APOB APOC3 APOE CD36 CEL CES1 CETP CPT1A CPT1B CPT2 DGAT1 DGAT2 LIPA LIPC LIPE LIPF LIPG LPL MGLL MOGAT1 MOGAT2 MOGAT3
MTTP P4HB PLB1 PNLIP PNLIPRP1 PNLIPRP2 PNPLA3 PNPLA4 SLC27A1
